# fatty acid elongation

Organism: Saccharomyces cerevisiae
Source: YeastCyc, ConsensusPathDB

Genes (2):
FAS2, FAS1
